Organism: Rattus norvegicus
Source: miRDB v6.0
Method: targets predicted by MirTarget, scored from 50 to 100; a score above 80 is most likely real

Predicted targets, score 80 to 90 (21):
Abhd17c, Coq10a, Crot, Dus2, Fkbp8, Grsf1, Khdrbs3, Map1a, Mdp1, Pcdhb6, Pdpn, Pkig, Prr9, Rergl, Rnf19b, S1pr3, Slc43a2, Taf1, Ube2i, Ugt2b37, Xirp2

Predicted targets, score 90 to 100 (6):
Ncoa4, Neurod4, Ogt, Oprpn, Pcgf3, Rcan2

microRNA: rno-miR-879-5p
